acylglycerol lipase activity
Homo sapiens, Harmonizome dataset GO Molecular Function Annotations 2023

Catalysis of the reaction: H2O + acylglycerol = a fatty acid + glycerol. (Gene Ontology, GO_0047372)

Link: http://amigo.geneontology.org/amigo/term/GO:0047372
Set type: molecular function
Association: gene-molecular function associations from curated gene annotations
Measurement: association by literature curation

Genes (15):
ABHD1, ABHD12, ABHD12B, ABHD15, ABHD16A, ABHD16B, ABHD2, ABHD3, ABHD6, DAGLA, DAGLB, FAAH, LIPE, MGLL, PNLIPRP2
